Organism: Homo sapiens
Source: Gene Ontology annotations
Aspect: biological process
Evidence codes: IDA direct assay

Genes annotated directly (1):
- RIPK1 (receptor interacting serine/threonine kinase 1): acts upstream of, IDA PMID:26020802

Further genes annotated to more specific terms (4):
TGFB1, DGCR8, BMP4, TRUB1

GO term: positive regulation of miRNA processing
Any process that activates or increases the frequency, rate or extent of microRNA processing.
Identifier: GO:1903800
Synonyms: positive regulation of gene silencing by miRNA, production of miRNAs; positive regulation of microRNA-mediated gene silencing, production of microRNAs; positive regulation of miRNA-mediated gene silencing, production of miRNAs; positive regulation of production of microRNAs involved in gene silencing by microRNA
Parent terms: is a positive regulation of gene expression; is a regulation of miRNA processing; is a positive regulation of miRNA-mediated gene silencing
Regulates: positively regulates miRNA processing
Child terms with annotated genes: positive regulation of pre-miRNA processing (2); positive regulation of primary miRNA processing (2)
